Organism: Homo sapiens
Source: Harmonizome dataset GO Biological Process Annotations 2025
Set type: biological process
Association: gene-biological process associations from curated gene annotations
Measurement: association by literature curation

Genes (37):
TERF2 CSTB CSTA APOA2 FICD SH3BP4 CHORDC1 NHLRC1 GPSM1 EGLN1 KLRK1 PLXNB3 CST3 RRP1B SERPINB4 RASA4 ATP5IF1 ECM1 ARFGEF1 HRAS RDX ARL2 CAMK2A GNAT1 TMED2
URI1 DAB2IP RCC2 PLIN5 EPPIN LRRK2 NEIL1 GMIP USP17L2 SERPINB3 LRCH1 SERPINA5

Set: negative regulation of hydrolase activity
Any process that stops or reduces the rate of hydrolase activity, the catalysis of the hydrolysis of various bonds. (Gene Ontology, GO_0051346)
Link: http://amigo.geneontology.org/amigo/term/GO:0051346
